Kdm2 (Lysine demethylase 2)
Drosophila melanogaster, ChIP-Atlas target genes

Method: ChIP-seq peaks within 1 kb of the transcription start site, averaged over public experiments; at most 1,000 genes are listed

Genes ranked by mean peak score (1000):
CenG1A, kay, nkd, trn, CG30089, comm, rdo, elfless, fz, pxb, skl, Su(z)2, Rbfox1, Tmtc1, glec, MED25, Hs6st, CG46398, Vps33B, Fur1, how, Sidpn, Fili, MYPT-75D, dally,
ORY, PRAS40, bin3, tei, Cipc, Svil, CG17839, ed, mam, CG5455, Itgbn, CG42238, LRP1, CG14757, smash, RN-tre, pum, CG9175, CG10947, CG5555, myd, CG16798, CG31279, Fntb, stai,
ome, Ten-m, Sirt1, DnaJ-H, Sdc, CG46339, CG32052, MED15, CG4297, Dad, CG31323, SKIP, elB, Nuak, Cerk, mtTFB1, Ccdc56, CG11658, tara, p38b, CG9008, Tpr2, Spag1, PolrMT, CG14339,
cact, kuz, B4, Nmda1, AspRS, CG30419, sra, Bin1, chrb, mRpL11, HtrA2, dpr6, mTTF, p130CAS, Mob2, InR, mRpS23, unc-5, mi, RabX1, Targ2, Targ1, CG10512, CG31038, CG42673,
tna, beat-Vc, SLC5A11, CG8419, CG44153, msi, beat-IIb, Eip63E, RapGAP1, ATP8A, spri, meng, dpr17, tai, Nrt, Nrg, beat-Ia, CG44257, mIF2, KLHL18, GCC185, CG34277, CG31542, l(1)G0469, Prp16,
CG31698, CG15404, Socs36E, CG17681, robo2, l(2)gd1, Reps, Drl-2, FER, osp, grnd, CG10283, pyd, CG11883, drl, LpR2, CG34155, CG44837, haf, Snp, CG13501, corto, dnr1, CROT, CG12877,
CG4174, CG13380, CG5953, grim, Sesn, CG46429, Mnr, CG7394, CG18549, CheA56a, CG30122, spg, Apc, shot, CG42324, CG32267, CG14971, Atet, plum, scrib, olf413, CG9932, CG32333, tadr, luna,
gammaTub23C, Rrp1, dpr10, Ptp10D, nebu, RhoGAP71E, CG7656, CG9003, CG34228, fz2, shn, Vps2, Exo84, CG8910, mv, SCOT, ebi, AP-2alpha, CG14903, CG6923, CG43062, Tl, dpr20, RpL7-like, JhI-21,
CG34164, Mp, Ntl, CG2224, CDase, Rgl, mub, Ac76E, Dpp10, Ziz, Best1, fand, CG6191, CG45088, Octbeta2R, blp, Sap47, CG5478, CG17698, Ttc7, CG31493, rho, sgl, CG3655, Esyt2,
Cftr, UQCR-Q, CG34250, CG11788, CG10444, Cyt-c-d, CG31808, CG32196, Trpm, qless, mRpL32, yem, Ctl2, TAF1B, Invadolysin, mtgo, CG43373, MsR2, E23, ush, Wdr92, Prestin, SLIRP2, Mkk4, scyl,
HnRNP-K, mRpL55, cdi, ATPsynD, Pka-R2, CG12128, CG1688, CG13907, emc, drongo, dlp, RecQ5, CG42747, mfr, Tsp66E, ast, S, tud, chk, CG45092, ttv, hry, EcR, ssh, Nmnat,
caps, siz, CG10581, CG30065, Eip75B, Myo31DF, CG6094, Nedd4, CG34212, CCHa2-R, CG1927, side-II, bun, lilli, NTPase, Cad87A, CG31211, CG4238, GLS, Trim9, Ten-a, puml, TTLL12, EDTP, CG8036,
Dscam1, cmpy, Obp28a, Gfrl, CG9988, CG10011, Con, Cbp53E, CG11815, CG13476, Syn1, CG7370, CG4278, Ptp99A, CG11317, CG14326, CG14324, bru3, bsf, Ntf-2r, CG42750, Timp, Orp8, beat-IIa, Wdr62,
vari, Kdm2, CG9328, hth, Oct-TyrR, KCNQ, aop, TAF1C-like, MESK2, CG10177, CG13893, Tet, side-VI, Sox14, CG34370, Slob, LUBEL, CG17378, PVRAP, cu, CG18577, CG8490, CG34021, Prosap, fra,
Ca-Ma2d, Pits, X11Lbeta, PPP1R15, CG9806, CG42788, MESR3, CG15803, CG9663, CG3277, Urm1, rpr, CG42663, Lar, CG46244, Mrp4, Drak, unc-45, CG11035, CG12118, CG31145, Sema2b, jar, IP3K1, px,
CG31021, CG2246, mAChR-A, Nplp4, Gdi, CG33298, CG14441, CG14440, wun, IFT46, nAChRalpha6, Ace, AGO2, Tmtc2, Lrch, CLIP-190, Pde11, CG10019, Meltrin, CG11362, CG34299, CG9171, lbk, CG10731, CG33120,
CG17321, CG8892, CG34126, FASN1, wun2, inaE, CG43867, Mctp, Jabba, Sec24CD, Cog8, CG11608, CG13654, SIDL, Plc21C, CG12241, path, RpL24-like, CG5276, KrT95D, Ppcs, CG11686, Stacl, CG30472, CG15097,
CG15082, alpha-Man-IIb, kmr, Baldspot, Toll-6, CG13594, Naprt, CG42342, numb, RpS28-like, capu, DIP-kappa, cno, Smyd4-3, Sema1a, heca, Tpi, CG6006, Pex16, Pex14, spir, cv-2, mRpS18C, CG15536, CG15535,
mRpS26, CG13698, Sfp26Ad, Gpdh1, Sara, Dh44-R2, vn, Pcif1, alien, Try29F, CG18661, Glut4EF, Eip93F, CG43740, Cyt-c-p, spab, Sec61alpha, Daxx, rols, mtd, Ald1, aurA, CG3281, Sik3, CG42855,
toc, CG4741, Adck1, Adk1, jp, CG46468, CG7785, jumu, CG42674, Pli, PNPase, Gprk2, CycE, vimar, CG30156, CG17002, CG15160, boca, Vps13, Rpe, Lk6, hwt, CG14668, CASK, beat-IV,
CG10164, Samuel, Psc, Tsp42Ef, dpr2, Vha44, Hmgs, CG17193, Tim17b1, CG9922, Src64B, HDAC1, RNaseZ, dcma, CG12909, pkaap, crp, Mical, CG3909, Spn28Db, Msp300, mim, Pss, CheB42c, Nubp2,
Toll-7, CG14535, sca, Dyrk2, ND-B14.7, spin, CG15025, promL, oaf, Slh, Pde1c, Pdk1, CG32137, dpr13, hmw, Unc-115a, Tmhs, Aprt, CG3640, kek5, amrt, Rfx, lili, CG34150, p38a,
CG6178, RpL32, CG7943, CG14132, CG43175, Tengl3, Efa6, RpL18A, MESR4, RalGPS, CG13917, stet, sqz, E2f1, Oatp30B, Piezo, Acbp1, CG42240, side-III, CG11537, mbc, alphaTub84B, Tailor, Nup98-96, cic,
chinmo, Calx, PAPLA1, Snoo, fz3, sns, stan, CG14450, CG11367, rl, bru1, XNP, Mekk1, CG5116, CG42488, CG34357, TfIIA-S, Ndae1, CG43066, GluRIB, CG8834, CG8520, CG12560, CG31886, mRpS17,
Nop60B, mew, Naam, U2af50, PIG-Q, plx, Rab23, Gycbeta100B, IRSp53, CG14143, CG12581, ACC, Mettl3, sif, mlt, Rpn9, Hmgcr, ics, hbs, cora, CG5214, CG17734, CG13506, mRpL34, Dg,
smp-30, jvl, Chd64, Nlg3, CG9801, Nasp, CG6154, CG3358, dpr18, CG12395, per, Sln, S2P, CG43190, Hs3st-A, CG45072, Tina-1, brp, CG12541, rst, CG3894, CG12848, CG13796, sktl, insc,
Rh7, Zip99C, Pura, CG34133, Pldn, CG14135, CG4168, sano, CG7220, Daao1, LRR, Coq9, CG30496, atos, CG33144, orb2, CG43783, CG6689, l(3)neo38, gol, loaf, Sfxn1-3, pll, TfIIA-L, 5-HT1A,
Ptp36E, Drep3, beat-Vb, Lerp, IntS12, Pgant9, Mmp2, glob1, dpr3, CaMKII, HisT, CG32814, CG3021, CG11638, dpr16, CG32432, Men, bchs, 5-HT2A, L2HGDH, CG10431, Cam, hppy, Glyat, side-V,
kek2, RpS28a, Mgat2, CG13054, Axn, CG32204, CG1090, CG43732, CG42613, Gli, GlcAT-S, Pgant2, tweek, betaTub56D, CG7744, osi, fid, ph-p, pan, neur, rdgC, qm, Srp19, CG14834, CAHbeta,
mfas, aus, DopEcR, AstC-R1, jus, Tsen15, CG13868, Sxl, CG15236, mEFTs, Dhc36C, CG15742, CG10383, CG10338, Pi3K59F, CG34354, cutlet, Sp7, CG31955, Tsp42Ee, Tsp42Ed, CG5151, smid, SMSr, nAChRbeta2,
DZIP1, nuf, dpr5, CG8306, Tpc1, Rich, Ddx1, cue, Psa, Bicra, crb, CG5715, dap, CG44433, Vps52, Elp4, Sugb, mld, wda, CG42495, Pex11c, GABA-B-R3, kek1, btn, Rab26,
CG7231, CG32795, sno, REG, CG14207, Ggamma30A, dpr9, Atxn7, Argk2, side, wgn, Men-b, CG6051, CG5916, Mic26-27, tutl, erm, Nlg4, Pdk, fok, CG10737, U3-55K, Octbeta3R, DIP-eta, geko,
unc-104, Sod2, GlyT, tal-AA, tal-3A, tal-2A, tal-1A, RasGAP1, CG13293, Fas2, sotv, lama, CG46456, PK2-R2, hts, CalpA, CG10864, Alh, zip, uzip, grn, Pex1, RpS7, Anp, Fhos,
CG3961, mbf1, Mipp1, fs(1)Yb, CG2701, Nup44A, Snx27, Glut1, fal, Cp190, CG4338, bmm, Tdrd3, Nepl4, MCU, unc, CG6282, CG5989, CG15445, Ip6k, Mondo, Rab32, gpp, Dmtn, CG6966,
Syx1A, corn, CG8620, mRpS6, Cip4, larp, ZnT49B, CG8778, CG13288, CG10486, CG9586, CG31759, sick, Nagk, CG3609, CG15390, Pitslre, NK7.1, Glyp, CG4042, Oatp74D, CG9500, mamo, Sgt, BicD,
dnc, brat, Smg5, Ance, PCB, CG32369, pyx, CG44403, CG33229, Trx2, mtm, CG9117, CG6333, CG31643, edl, CG34435, Actn3, smal, Hipk, Cypl, ctrip, sky, Lmpt, Rep, Oseg6,
CG9380, CG42795, scat, FucTB, CG32264, drpr, Lpin, AstC-R2, Tpst, Drep1, CG46311, CG31122, raw, beat-IIIb, CG43736, CG32647, CG6330, CG32982, chn, Usp15-31, CG31904, CD98hc, Nmdar1, CG43845, fry,
DIP-gamma, CG16717, Mhcl, Jon99Ci, CG15522, Akt, papi, dsd, Tusp, loj, CG10467, aqz, CG6195, CG31220, RpS23, RpS9, CG33703, axed, CG42402, PAN3, CG32486, Idh, so, CG5004, sm,
prd1, Taf7, HisCl1, EMC1, Rdl, MAPk-Ak2, CG42699, nmo, Pop4, Hsp83, CG14965, Pect, CG16972, 2mit, CG13284, fend, CG10098, rgn, Irk3, CG33647, dpr4, FucTA, modSP, Fatp3, alpha-Catr,
CG16787, noc, rdog, Dek, CG1635, app, CG32100, heix, CG17328, GABA-B-R1, Root, CG13605, pic, CG7966, CG6885, fng, Tis11, Oamb, TyrRS, CG33158, CG33958, Reph, PKD, stj, Eip63F-1
